Organism: Rattus norvegicus
Source: Gene Ontology annotations
Aspect: biological process
Evidence codes: IEA electronic annotation; IMP mutant phenotype; ISO sequence orthology; TAS traceable author statement

Genes annotated directly (5):
- Cxcr2 (C-X-C motif chemokine receptor 2): involved in, ISO
- Ptk2b (protein tyrosine kinase 2 beta): involved in, IMP (part of response to cation stress) PMID:17188509
- Rab23 (RAB23, member RAS oncogene family): involved in, IEA; ISO
- Sh2d1a (SH2 domain containing 1A): involved in, IEA
- Tnfrsf4 (TNF receptor superfamily member 4): acts upstream of or within, ISO | involved in, TAS PMID:2157591

Genes annotated directly: acts upstream of or within, ISO (4):
Pnliprp2, Ncf1, Bcl10, Ccr2

GO term: cellular defense response
A defense response that is mediated by cells.
Identifier: GO:0006968
Synonyms: cellular defence response
Parent terms: is a defense response
